Organism: Homo sapiens
Source: ChEA3 tissue library, liver
Content: genes co-expressed with the factor in samples of this tissue

Co-expressed genes (300):
SENP8, ERCC8, VMA12, CENPBD1P, AC092835.2, SYNJ2BP-COX16, SHQ1, CASP8AP2, SLC30A5, METTL6, UCHL3, RPL13AP6, PRPF18, ATCAY, LINC00674, RXYLT1, LRRC74BNL, RP11-848P1.9, RP11-252A24.2, MRPS31P4, SUGT1, RPL23AP34, RP11-553K23.2, ZNF19, ALG10,
ADIPOQ, EXO5, BMS1P4, AC129778.2, RPS4XP16, CTC-250P20.2, RPSAP41, TPTE2P5, AC018804.6, MRPS31P5, NKAPP1, PIGBOS1, LRTM3, RP11-274B21.13, GNRHR, TSTD3P, CA5B, WASHC2EP, INSL6, ZFP90, C3orf38, C11orf97, AC092798.2, ANKRD7, RRN3P2,
OR2A1, KCNE2, ERICH6, AP002884.2, NFATC3, CCDC196, MED6, RP11-303G3.6, RP11-343C2.9, MRPL36, AC156455.2, SLC71A3P, CWC15, SPTLC1P1, GLUD1P3, RP11-727A23.1, RPL23AP53, API5P2, PRIM2, RP11-206L10.8, RP11-478C6.2, TMEM231, SRP54-AS1, OR6E1P, RP11-146B14.1,
UBXN8, DCP1A, AC009120.3, TEX12, GPR79P, PPP1R2, AC093642.5, AC004381.8, MGAT2, PARGP1, CCL27, RP11-43F13.1, RPL23AP51, ULK4P2, CEP164P1, RIOX1, SUGT1P3, LASP1NB, SCAMP1, RP11-214K3.25, ZNF518A, CREB1, GPN1, RP11-307N16.6, LMAN1L,
ZNF718, HAPSTR1, RP11-834C11.7, MRPL35P3, CC2D2B, RP3-465N24.5, CCDC150P1, ZC3H10, SMIM2, SIGLEC22P, CLDN34, BP-2189O9.2, ARMH4, AC023908.1, STRIP1, UBE2Q2P1, LA16C-306E5.2, DEFB109D, SUGT1P2, RP11-77K12.5, RP11-382B18.5, CHFR, ADRB3, SUGT1P1, GS1-259H13.13,
IFT70B, BMS1P2, CTD-2666L21.1, ST3GAL1P1, RPL23AP87, RP11-262H14.11, ENPP7P7, UBE2Q2P2, ANKRD20A17P, BP-2171C21.2, IFT38, ZNF705A, SMIM8, CHMP4A, OR5AK1P, CTD-2207L17.1, PCBP2P1, SVOP, RP5-1065J22.4, BMS1P7, HLA-L, HMGN2P28, H3P4, UHRF2P1, MIPEPP3,
YTHDF3, MYLK4, RP11-403I13.4, RBBP4P2, RP11-33B1.1, RP11-58C22.1, RP11-475I24.9, CCDC179, ENPP7P4, INTS12, RP11-111F5.5, AC005779.2, RP11-212P7.1, RP11-96L14.7, RP3-454G6.2, RP11-73B2.6, RPL23AP18, RPS10P16, CD99P1, NBPF5P, RP11-119J18.1, RP11-407P15.1, RPL13AP7, RP11-157L3.6, VPS11,
RP5-937E21.8, RP11-23J9.7, XX-CR54.1, ZNF839P1, RP11-23J9.6, AC007228.8, UBE2L2, MT1CP, ZNF705EP, SMAD1, CALML3, RP11-266K4.1, HSFY2, OFD1P6Y, RP11-128B16.5, C10orf143, BMS1P21, HMGN2P35, PTCHD3P1, FAM25A, SPINK7, RP11-505K9.4, TRIM26BP, RP11-605P22.1, IMPA1P1,
RP11-903H12.5, RPL13P6, WASHC2FP, RP11-100G15.12, PGBD4P3, RP11-343C2.7, OR2C3, SMURF2P1, RP11-84A14.6, TSSK1B, RPL23AP52, AC010091.1, HCG22, XX-FW81066F1.2, NT5C1B, IDI2, CCPG1, ASB15, ANTXRLP1, RP11-551L14.4, RP11-741G21.1, RP11-123K3.4, ADAD2, C1QTNF9B, RP11-15B24.3,
RP11-453E17.3, PPP1R2P2, SERGEF, RP3-449O17.1, HMGN2P27, PFN1P3, OBI1, OVCA2, SCGB1A1, RP11-402G3.3, GCSHP3, CTD-2313N18.7, RP11-369J21.13, PKD1L3, HNRNPCP2, HNRNPA1P62, RP13-210D15.4, CTD-2285G11.1, AC010547.9, RP11-403I13.9, AC010642.2, GLUD1P6, PSPC1P1, ZNF267, ULK4P1,
CTD-2547E10.6, MUC22, GS1-124K5.8, WDR89, RP11-572F4.1, BRD3OS, RPS21P4, ST13P5, RP11-342A23.1, AC213203.1, ABHD16A, FAM86EP, TAS2R12P, OAZ3, RP11-25H11.1, AC007389.1, RP11-611O2.3, CLCA4, ATE1OSP, OR8T1P, RAB40AL, C6orf47, OR5AK2, RP11-6B6.3, RP5-1173I20.1,
H3-7, AP000304.12, RP11-346J10.2, RP11-353N4.5, FAM238A, FAM91A1, SEC22B, RP11-697N18.3, YWHAEP7, RP11-403P17.5, KRT18P7, RP13-228J13.10, CLCP1, RP11-98L12.2, RP11-330M2.4, FXYD6-FXYD2, OR5BT1P, RP11-702H23.2, SAA2-SAA4, AC000095.12, RP11-204M4.2, RP11-508N22.9, RPL23AP57, SLC6A21P, AC130709.1

Transcription factor: ZNF583 (zinc finger protein 583)
